Organism: Caenorhabditis elegans
Source: Alliance of Genome Resources disease annotations
Evidence codes: IEA electronic annotation

Associated genes (1):
- vab-3 (Paired box protein 6 homolog): implicated via orthology, IEA based on PAX6 (Hsa)

Disease: cataract 27
A cataract that has material basis in mutation in the region 2p12.
Identifier: DOID:0110233
Synonyms: cataract 27 nuclear progressive; Cataract, Congenital, Nuclear Progressive; CCNP; CTRCT27; nuclear progressive cataract
Parent terms: is a genetic disease; is a cataract
